Organism: Homo sapiens
Source: Alliance of Genome Resources disease annotations
Evidence codes: IAGP association of genotype and phenotype

Associated genes (1):
- LAMB1 (laminin subunit beta 1): implicated, IAGP

Disease: leukoencephalopathy with variable cortical brain malformations and/or hydrocephalus
A lissencephaly characterized by hydrocephalus, seizures, severely delayed psychomotor development, and cobblestone changes in the cortex, more severe in the posterior region, and subcortical band heterotopia that has material basis in homozygous or compound heterozygous mutation in the LAMB1 gene on chromosome 7q31.1.
Identifier: DOID:0112230
Synonyms: COBBLESTONE LISSENCEPHALY WITHOUT MUSCULAR OR OCULAR INVOLVEMENT; LAMB1-related condition; LIS5; lissencephaly 5
Parent terms: is a lissencephaly; is a autosomal recessive disease
